Term: Hereditary beta-2-microglobulin-related Amyloidosis
Species: Homo sapiens
Database: DISEASES (Jensen lab), knowledge channel; confidence from 1 to 5
Identifier: AmyCo:75

Genes annotated directly (1):
- B2M (beta-2-microglobulin): confidence 4, AmyCo
